Deafness
Homo sapiens, Harmonizome dataset DisGeNET Gene-Phenotype Associations

An inherited or acquired condition characterized by a partial or complete loss of hearing in one or both ears. The level of impairment varies from a mild but important loss of sensitivity to a total loss of hearing.. An inherited or acquired condition characterized by the complete loss of the ability to hear from one or both ears.|A partial or complete loss o f hearing in one or both ears; the level of impairment varies from a mild but important loss of sensitivity to a total loss of hearing. (Experimental Factor Ontology, EFO_0001063)

Link: https://www.disgenet.org/browser/0/1/0/C0751068
Set type: phenotype
Association: gene-phenotype associations curated from genetic association studies
Measurement: genetic association by data aggregation from genome-wide association and other genetic association studies

Genes (74):
USH2A, CACNA1D, TRMU, ILDR1, OTOG, FOXI1, TMC1, CDH23, SPATC1L, GJB2, GATA3, PTPN11, EPS8, KCNK1, USH1G, KCNQ1, SLC26A5, MYH9, AKNAD1, SLC4A11, RAB40AL, GRXCR1, TMPRSS3, AK2, PTPRQ,
JAG1, FGF3, PAX3, WHRN, GPSM2, IL4, MARVELD2, CLDN14, PJVK, MT-ND4, LOXHD1, TMTC2, CLCNKA, SMAD4, SLC12A7, OPA1, MTHFR, PLS1, MT-CO1, NCAN, BDNF, PISD, TFB1M, POLD1, KCNK10,
GJB6, TECTA, IL4R, GJB3, MITF, MYO7A, PCDH15, METTL13, OTOF, TBC1D24, CDC14A, SERAC1, ACTG1, ESPN, KCNK3, SLC26A4, TALDO1, POU3F4, COCH, KCNQ4, RSPH4A, RET, MMP1, BSND
